Organism: Danio rerio
Source: Gene Ontology annotations
Aspect: biological process
Evidence codes: IMP mutant phenotype

Genes annotated directly (2):
- smo (smoothened, frizzled class receptor): acts upstream of or within, IMP PMID:24504339
- mid1ip1b (MID1 interacting protein 1b): acts upstream of or within positive effect, IMP PMID:30174135

Further genes annotated to more specific terms (52):
neo1a, vaspb, chrd, fsta, cdh2, msx1b, efhc2, hnf1ba, phactr4a, cdh1, phactr4b, bbs9, nin, fgf8a, hand2, prickle1b, cdh30, zmp:0000000625, dlx3b, scrib, cep290, cdh31, tfap2a, htt, cdh15,
sox3, ccdc88c, arhgef19, stm, gata3, pcdh19, hoxb1b, pals1a, ccdc85b, cdh28, vangl2, dlx4b, dlx5a, fgf3, si:busm1-71b9.3, sox9a, prkci, grhl3, si:dkey-30c15.12, msx2b, pcsk9, msx3, pax8, cdh13, smad5,
tdgf1, dlx6a

GO term: epithelial tube formation
The developmental process pertaining to the initial formation of an epithelial tube.
Identifier: GO:0072175
Parent terms: is a tube formation; part of epithelial tube morphogenesis
Child terms with annotated genes: embryonic epithelial tube formation (34); otic vesicle formation (18)
